GO term: sodium:chloride symporter activity
Species: Xenopus laevis
Database: Gene Ontology annotations
Description: Enables the transfer of a solute or solutes from one side of a membrane to the other according to the reaction: Na+(out) + Cl-(out) = Na+(in) + Cl-(in).
Identifier: GO:0015378
Parent terms: is a monoatomic anion:sodium symporter activity; is a chloride:monoatomic cation symporter activity
Child terms with annotated genes: dopamine:sodium symporter activity (1); gamma-aminobutyric acid:sodium:chloride symporter activity (3); serotonin:sodium:chloride symporter activity (2)
Aspect: molecular function
Evidence codes: IEA electronic annotation

Genes annotated directly (1):
- slc6a2.S (solute carrier family 6 member 2 S homeolog): enables, IEA

Further genes annotated to more specific terms (6):
slc6a4.L, slc6a1.S, slc6a12.L, slc6a4.S, slc6a1l.S, slc6a3.S
